# cyclin D1-CDK6 complex

Organism: Canis lupus familiaris
Source: Gene Ontology annotations
Aspect: cellular component
Evidence codes: IEA electronic annotation

A protein complex consisting of cyclin D1 and cyclin-dependent kinase 6 (CDK6). Cyclins are characterized by periodicity in protein abundance throughout the cell cycle. Cyclin-dependent kinases represent a family of serine/threonine protein kinases that become active upon binding to a cyclin regulatory partner.

Genes annotated directly (1):
- CDK6 (cyclin dependent kinase 6): part of, IEA

Identifier: GO:0097131
Parent terms: is a cyclin-dependent protein kinase holoenzyme complex
